Set: TCCPAN2
Species: Homo sapiens
Database: Harmonizome dataset CCLE Cell Line Gene CNV Profiles
Description: cell line derived from pancreas (Cancer Cell Line Encyclopedia)
Set type: cell line
Association: gene-cell line associations by copy number variation of gene across cell lines
Measurement: copy number variation by microarray

High copy number (231):
TMCC3, ASRGL1, REXO1L1P, TXNRD1, ERGIC2, FAR2, MYO1H, ZNF10, ZNF268, ZNF140, LEPROT, ZNF26, ZNF84, LEPR, RABGAP1L, KRTAP19-8, SNX29P2, TIAM1, ANKS1B, TPSG1, CACNA1H, TPSB2, TPSAB1, GNPTG, BAIAP3,
TSR3, UBE2I, TPSD1, C1QTNF8, SSTR5, SSTR5-AS1, SOX8, LMF1, CRAMP1, UNKL, KCNJ15, KLHL42, TMEM204, MIR3177, DSCR10, JPT2, UQCC4, CIAO3, ANTKMT, HAGHL, METRN, CCDC78, PRR25, GNG13, MIR662,
CHTF18, RPUSD1, FAM234A, ARHGDIG, RGS11, OR52N1, IFT140, DSCR8, MPG, CCDC154, CLCN7, FBXL16, PRSS27, MSLN, ZNF174, OR2C1, ZSCAN32, MTRNR2L4, ZNF597, NAA60, C16orf90, PDIA2, MIR3180-5, SNORD60, RAB26,
MIR4516, NTAN1, NHLRC4, PTHLH, NLRC3, PIGQ, MIR3176, PRR35, NME4, PGAP6, LOC100134368, MIR5587, LINC00235, DECR2, AXIN1, CAPN15, TELO2, PTX4, HAGH, SPSB3, NUBP2, IGFALS, MIR1225, NME3, EME2,
MRPS34, METTL26, WFIKKN1, MCRIP2, WDR90, STUB1, JMJD8, RHBDL1, RHOT2, WDR24, MAPK8IP3, NTN3, TBC1D24, TEDC2, MIR3178, PKD1, ATP6V0C, CEMP1, AMDHD2, ABCA17P, CCNF, MEFV, OR1F2P, ZNF200, OR1F1,
IFT38, ZNF263, LINC00921, TIGD7, ZNF75A, RRN3, MLST8, TRAF7, CASKIN1, SNORA10, SNHG9, SNORA78, RPS2, SNORA64, NDUFB10, MSRB1, RPL3L, NHERF2, ZNF598, SYNGR3, NPW, NTHL1, GFER, RNF151, TBL3,
NOXO1, HS3ST6, FAHD1, LINC00254, CCDC91, LUC7L, MANSC4, REP15, MRPS35, MEIOB, SLX4, DNASE1, C12orf71, MRPL28, RAB11FIP3, ECI1, PGP, E4F1, BRICD5, DNASE1L2, ZSCAN10, ZNF205-AS1, ZNF213, ZNF205, PRSS21,
SRRM2, ELOB, ZG16B, PRSS33, PRSS30P, FLYWCH2, PRSS41, FLYWCH1, KREMEN2, SRRM2-AS1, RAB40C, PRSS22, MIR3180-4, POLR3K, RNPS1, MIR940, MIR3677, MIR4717, ABCA3, TSC2, CLDN6, CLDN9, TNFRSF12A, HCFC1R1, PKMYT1,
GREP1, PAQR4, BICDL2, LOC100128770, THOC6, MMP25, IL32, CREBBP, TRAP1, MED21, SNRNP25, DOCK10, NPRL3, PPFIBP1, TM7SF3, MIR484, RHBDF1, BHLHE41, ADCY9, BMAL2, LOC283194, OR52N5, FGFR1OP2, INTS13, SMIM22,
ROGDI, MARF1, PAM16, CORO7, VASN, CORO7-PAM16

Low copy number (40):
MAP3K5, UBE2U, NF1P2, FGF7P6, CLCA2, HBS1L, ANGPTL3, ATG4C, POTED, SPINK13, DOCK7, FRMPD4, ERC1, ANKRD20A11P, ZNF385D, MIR548F3, TBC1D5, MYO9A, CTIF, LINC00971, ANKRD20A9P, ARHGAP24, JAK1, CACNA2D3, FOXN3,
OBI1-AS1, SIGLEC14, ADAM12, MLLT10P1, FRG1BP, PCSK5, ZNF826P, MYOM2, ZNF271P, ZNF24, ZNF396, MIR3975, MIR187, C18ORF21, INO80C
